GO term: humoral immune response
Species: Canis lupus familiaris
Database: Gene Ontology annotations
Description: An immune response mediated through a body fluid.
Identifier: GO:0006959
Parent terms: is a immune response
Child terms with annotated genes: humoral immune response mediated by circulating immunoglobulin (13); complement activation (36); antimicrobial humoral response (84)
Aspect: biological process
Evidence codes: IBA biological aspect of ancestor; IEA electronic annotation

Genes annotated directly (1):
- AIRE (autoimmune regulator): involved in, IEA; IBA

Genes annotated directly: involved in, IBA; IEA (5):
IFNG, TNFRSF21, A0A8I3RXZ7, TRAF3IP2, JCHAIN

Genes annotated directly: involved in, IBA (8):
- LOC100683567 (interferon alpha-1/2-like)
- LOC611406 (interferon alpha-1/2-like)
- LOC100686162 (interferon alpha-2-like)
- LOC119876809 (interferon alpha-1/2)
- IFNA5 (interferon, alpha 5)
- LOC100683045 (interferon alpha-1/2)
- P81255
- O97945

Genes annotated directly: involved in, IEA (6):
TFEB, GPR183, TFE3, ALOX5, A0A8I3PCP5, FOXJ1

Further genes annotated to more specific terms (113):
SPAG11E A0A8I3N075 CX3CL1 C8B LOC119877130 C6 DAO S100A12 H2BC3 CFB RARRES2 GNLY H2BC26 A0A8I3P2N6 C8G ZP2 COLEC10 F2 CCL1 C3 SLPI C1QB LTF CCL7 A0A8I3NV88
A0A8I3RYT8 A0A8I3P2V1 CCL26 SKIC2 LOC102151692 RNASE4 LOC119877882 CCL14 IL36RN CCL21 WFDC5 MASP1 C7 C1QC IGHM C1QA A0A8I3N9D9 LOC485559 PPBP WFDC13 PLA2G1B LEAP2 C1RL COLEC11 LOC477072
P01874 A0A8I3N4P7 CXCL13 WFDC2 A0A8I3PJN5 A0A8I3NWA6 TSLP CCL16 CFHR5 A0A8I3PWM3 FCN2 CAMP A0A8I3NGE8 CFH MASP2 ZP3 CCL28 CCL25 CCL5 CTSG PXDN MBL1 CCL8 CXCL8 LPO
WFDC10A LOC480601 CCL2 C1R GALP C9 F2RL1 H2BC21 CCL3 CCL23 CCL4 CFP H2BC15 PI3 CCL24 EPX C5 A0A8I3S934 PGLYRP1 C2 C1S A0A8I3RSN2 A0A8I3PS44 CCL19 HRG
S100A9 LOC119868926 BPIFA1 CCL22 LOC106557449 PXDNL FGB SPAG11B A0A8I3NRC4 WFDC3 C8A CCL13 FAU
